Organism: Schizosaccharomyces pombe
Source: PomBase single-locus phenotype annotations

Genes whose perturbation gives this phenotype (2):
- scr1 (DNA-binding transcription repressor, glucose sensing, Scr1): scr1delta (deletion, microscopy) PMID:35924983
- sds23 (protein sds23): sds23+ (wild_type, Overexpression, microscopy) PMID:35924983

Phenotype: increased flocculation during vegetative growth
A vegetative cell population phenotype that reflects increased occurrence of flocculation. Flocculation is the non-sexual aggregation of single cells.
Identifier: FYPO:0009111
Parent terms: is a increased flocculation
